Organism: Homo sapiens
Source: DSigDB
Evidence: PubChem bioassay activity

Targets (12):
- HTR1B (5-hydroxytryptamine receptor 1B)
- TP53 (tumor protein p53): Potency 10.0 uM; Potency 15.8489 uM
- CYP2C9 (cytochrome P450 family 2 subfamily C member 9): Potency 7.9433 uM
- TDP1 (tyrosyl-DNA phosphodiesterase 1): Potency 5.9569 uM; Potency 7.4993 uM
- HTR2B (5-hydroxytryptamine receptor 2B)
- THPO (thrombopoietin): Potency 12.5893 uM
- CYP2D6 (cytochrome P450 family 2 subfamily D member 6 (gene/pseudogene)): Potency 31.6228 uM
- HTR2A (5-hydroxytryptamine receptor 2A)
- HTR2C (5-hydroxytryptamine receptor 2C)
- CYP1A2 (cytochrome P450 family 1 subfamily A member 2)
- HTR1D (5-hydroxytryptamine receptor 1D)
- CYP2C19 (cytochrome P450 family 2 subfamily C member 19): Potency 3.9811 uM

Compound: 180083-23-2
